Organism: Mus musculus
Source: Gene Ontology annotations
Aspect: biological process
Evidence codes: ISO sequence orthology

Genes annotated directly (2):
- Slc35f2 (solute carrier family 35, member F2): involved in, ISO
- Qng1 (Q-nucleotide N-glycosylase 1): involved in, ISO

GO term: tRNA queuosine(34) biosynthetic process from salvaged queuosine or its precursors
The chemical reactions and pathways resulting in the formation of tRNA queuosine(34) by salvaging available queuosine or precursors of queuosine (preQ0 or preQ1).
Identifier: GO:0160254
Parent terms: is a tRNA queuosine(34) biosynthetic process
